Organism: Homo sapiens
Source: Harmonizome dataset GeneRIF Biological Term Annotations
Set type: biological term
Association: gene-biological term associations from literature-supported statements describing functions of genes
Measurement: association by literature curation

Genes (35):
- ABCA3 (ATP binding cassette subfamily A member 3)
- ACE (angiotensin I converting enzyme)
- ADORA1 (adenosine A1 receptor)
- ADORA2A (adenosine A2a receptor)
- ANGPT1 (angiopoietin 1)
- ANGPT2 (angiopoietin 2)
- APLN (apelin)
- BDNF (brain derived neurotrophic factor)
- CCL5 (C-C motif chemokine ligand 5)
- CRP (C-reactive protein)
- ENG (endoglin)
- F5 (coagulation factor V)
- FCN2 (ficolin 2)
- FLT1 (fms related receptor tyrosine kinase 1)
- FZD4 (frizzled class receptor 4)
- GSTM1 (glutathione S-transferase mu 1)
- IGF1 (insulin like growth factor 1)
- IGF1R (insulin like growth factor 1 receptor)
- LRP5 (LDL receptor related protein 5)
- MBL2 (mannose binding lectin 2)
- MMP9 (matrix metallopeptidase 9)
- MTHFD1 (methylenetetrahydrofolate dehydrogenase, cyclohydrolase and formyltetrahydrofolate synthetase 1)
- NAA15 (N-alpha-acetyltransferase 15, NatA auxiliary subunit)
- NAMPT (nicotinamide phosphoribosyltransferase)
- NDP (norrin cystine knot growth factor NDP)
- NOD1 (nucleotide binding oligomerization domain containing 1)
- NOS3 (nitric oxide synthase 3)
- OXTR (oxytocin receptor)
- SEMA3A (semaphorin 3A)
- SLC27A4 (solute carrier family 27 member 4)
- SUCNR1 (succinate receptor 1)
- TEAD4 (TEA domain transcription factor 4)
- THPO (thrombopoietin)
- TLR4 (toll like receptor 4)
- VEGFA (vascular endothelial growth factor A)

Set: prematurity
